Organism: Homo sapiens
Source: DIANA-TarBase v9

Targets supported by CLASH (1):
ASXL2

Targets supported by Chimeric fragments (2):
- NIN (ninein)
- ZC3H12C (zinc finger CCCH-type containing 12C)

Targets supported by HITS-CLIP (397):
ABCB7, ABCD2, ABHD2, ADAM22, ADAR, ADCK2, ADGRL2, ADNP2, AHCYL1, AKAP1, AKAP11, ALCAM, ALDH1L2, ALDH5A1, ANK3, ANKRD50, ANO1, AP1G1, AP2B1, AP4E1, APC, APPBP2, ARFGAP2, ARGLU1, ARHGAP26,
ARHGEF6, ARID4B, ARIH1, ASB6, ATP11A, ATP1A2, ATP5MC1, ATP6AP2, ATP6V0A1, ATP6V1G2-DDX39B, ATP8A2, BAHCC1, BBX, BCAT1, BCL9, BHLHE41, BIRC6, BMP2K, BMPR2, BMS1, BTRC, BUD31, C5orf24, CAMSAP2, CASD1,
CAV1, CCNB2, CCPG1, CD44, CDC37, CDH5, CDK6, CDK9, CDKL2, CEMIP2, CHIC1, CHTOP, CIPC, CIRSR, CLEC16A, CLTC, CNEP1R1, CNKSR2, CNKSR3, CNN3, CNOT11, CNOT9, CNTNAP5, COG2, COG5,
COPB1, COQ5, CPT2, CREB1, CRYBG3, CRYZ, CSRNP3, CYLD, DCLK1, DDOST, DDX39B, DEGS1, DENND4C, DIP2B, DLG2, DNAJC2, DNMT1, DOK6, ECI2, EGFR, EIF2AK4, EIF4A2, EIF4B, EIF5, ELAPOR2,
ENPP4, ENSG00000288520, EPHB1, ERCC6L2, ERMN, ESRRG, EXOC4, FAM13C, FAM168A, FAM171B, FAM76B, FBXO7, FGF9, FMN1, FN1, FOXJ3, FOXN3, FSD1L, GABRG2, GBF1, GCOM1, GFM2, GINM1, GLB1, GLT8D1,
GNAQ, GOLPH3, GORASP1, GPR155, GPR37, GRIA3, GRM5, GTF2I, HERC1, HIF1A, HIPK3, HNRNPF, HNRNPR, HP1BP3, HTR1E, HYCC2, ICE2, ING1, INTS3, IQGAP1, IQSEC2, IRF2BPL, ITM2B, JDP2, JMY,
KANSL2, KCNF1, KLHL24, KMT2A, KMT2D, KPNA3, LBR, LIN7A, LMO4, LRP1, LRP1B, LRP2, LRRC7, LTBP1, LUZP1, MAGED2, MAP2, MAP2K1, MAP2K4, MAP7D1, MAPK8, MAPKBP1, MARCHF6, MARK1, MAST1,
MBTPS2, ME1, MED12L, MED13, MED13L, MEF2A, METAP2, MFGE8, MKRN1, MNAT1, MON2, MPPED1, MSL2, MSRA, MTCL1, MTCL2, MTMR6, MTSS1, MYO19, MYZAP, NAA16, NADSYN1, NBDY, NCOA2, NDFIP2,
NDUFS8, NEGR1, NEK9, NF1, NFAT5, NLK, NONO, NOTCH3, NRAS, NRDC, NSUN2, NTSR1, NUP153, OAZ1, OBI1, OGT, OLFM3, P3H4, P3R3URF-PIK3R3, PAK3, PANK2, PAX9, PCDH9, PCF11, PDCD4,
PDGFRB, PDZD2, PGAP1, PHC3, PHF6, PHLDB2, PHTF2, PIAS1, PICALM, PIK3R3, PLEKHA3, PLK2, PLPPR1, PNOC, PPFIBP1, PPIP5K2, PPM1E, PPP3CA, PPP3CC, PPP4R3A, PRCP, PRKDC, PRLR, PRP4K, PRPSAP2,
PSMB4, PSMG2, PTBP2, PTEN, PTGES3, PTPRD, PTPRF, PTPRK, PUM1, PURA, PURB, PWWP3B, QKI, QRSL1, QSER1, QTRT1, RAB8B, RANBP2, RAP1B, RARS1, RASL11B, RASSF5, RBM17, RBM42, RBMS1,
RC3H1, RCC2, REPS1, RFX3, RICTOR, RIMS1, RMND5A, RNF10, RNF121, RNF144A, RNF145, ROCK1, ROCK2, RORB, RPL36A, RPS6KA4, RREB1, RSF1, SASH1, SBNO1, SCN3A, SCRN1, SDC2, SEC24B, SEC24C,
SELENOT, SERBP1, SHOC2, SIN3A, SLC12A5, SLC12A6, SLC12A8, SLC16A14, SLC20A1, SLC22A15, SLC30A5, SLC4A7, SLITRK4, SLK, SLMAP, SMIM13, SNAP91, SORCS1, SPIN1, SPOPL, SPTBN1, SRBD1, SREK1, SRRT, SRSF3,
STK24, SUCO, TACC2, TAF4, TC2N, TCEAL4, TCP1, TENM1, TET3, THUMPD1, TIMMDC1, TJP1, TMCC3, TMEM41B, TNRC6B, TOE1, TOMM20, TOP1, TRAK1, TRIM2, TRIM66, TRIO, TRPM7, TSC22D2, TSPAN5,
TTBK2, TWSG1, UBE2E1, UBE2E2, UBE2O, UBFD1, UBR5, ULK1, UNC79, UPP1, UQCRB, URB2, USP15, USP31, USP33, USP35, VDAC2, VPS28, VPS45, VSTM2A, WASL, WDR1, WDR26, WDR45B, WDR48,
WDR89, WSB1, XKR4, XPO1, XPO5, XPOT, XPR1, YME1L1, YTHDF3, ZBTB18, ZFAND5, ZFY, ZFYVE9, ZMPSTE24, ZNF239, ZNF281, ZNF362, ZNF385B, ZNF639, ZNF644, ZRANB2, ZSWIM8

Targets supported by HITS-CLIP, PAR-CLIP (21):
- AFF4 (ALF transcription elongation factor 4)
- BTBD7 (BTB domain containing 7)
- CNOT6 (CCR4-NOT transcription complex subunit 6)
- CSDE1 (cold shock domain containing E1)
- DARS1 (aspartyl-tRNA synthetase 1)
- DDX24 (DEAD-box helicase 24)
- FAM120A (family with sequence similarity 120 member A)
- FUBP1 (far upstream element binding protein 1)
- GLCCI1 (glucocorticoid induced 1)
- HOXC11 (homeobox C11)
- JADE1 (jade family PHD finger 1)
- NR1D2 (nuclear receptor subfamily 1 group D member 2)
- PEG10 (paternally expressed 10)
- PPP4R2 (protein phosphatase 4 regulatory subunit 2)
- RAD21 (RAD21 cohesin complex component)
- RAD23B (RAD23 nucleotide excision repair protein B)
- SCN2A (sodium voltage-gated channel alpha subunit 2)
- SEC61A1 (SEC61 translocon subunit alpha 1)
- TAOK1 (TAO kinase 1)
- TTN (titin)
- UBE2D3 (ubiquitin conjugating enzyme E2 D3)

Targets supported by HITS-CLIP, qCLASH (1):
- CBLL1 (Cbl proto-oncogene like 1)

Targets supported by PAR-CLIP (141):
ABL2 ACTL6A AGO4 AHSA1 AKIRIN1 ANKRD17 ANP32E ARPP21 ATF3 ATF7IP ATIC ATP2A2 ATP6V1B2 BTG2 CALM1 CANX CCDC88C CCND1 CCND2 CCSER2 CDK19 CHN1 CHORDC1 CKS2 CLTA
COL18A1 COL1A1 CRK CUX1 DCAF13 DDX5 DEDD DENR DYRK2 EEF2 EFNA1 ELAVL2 ENSG00000263020 FBXO21 FMNL1 FTH1 FYTTD1 FZD5 G3BP1 GABPA GAPDH GFM1 GLMP GOLGA3 GPAM
HACE1 HES2 HMGCS1 HSPA4 HSPA5 IGSF3 INF2 INTS10 ITPRIPL2 JAG2 KDM5A KIAA0513 KLHL42 KPNA1 KPNA6 LIN54 LNPEP LONRF1 LUC7L2 LYN MAP3K2 METTL8 MFHAS1 MKI67 MTRFR
NAP1L5 NBEAL2 NCF2 NCKAP1 NDUFB10 NETO2 NFATC3 NHSL3 NOC2L NRBF2 NRXN3 NUMA1 NUP210 OPRD1 OSER1 PARD6B PDS5A PGBD4 PKD2 POU2F1 PPIL1 PRPF3 PSAT1 PSMD11 RANBP9
RAPGEF2 RBM12B RNF11 RNF185 RNF19A RNF44 RPL3 RPS6KB1 SCAF11 SF3B1 SFPQ SIPA1L1 SLC39A9 SMC1A SNRPE SOCS5 SRSF1 STIM2 THAP12 TIGD2 TLE3 TM6SF1 TMEM181 TRA2A TSEN54
TSLIG3A UBE2R2 UBE3A USO1 USP6 UVRAG VANGL1 WDR33 WDR75 YRDC ZBTB38 ZBTB43 ZC3H15 ZCCHC14 ZMYM4 ZNF703

Targets supported by qCLASH (5):
ARFGEF2, GINS4, OXA1L, PRMT5, SERPINE1

microRNA: hsa-miR-502-3p
